Organism: Rattus norvegicus
Source: Rat Genome Database disease ontology annotations
Evidence codes: ISO sequence orthology

Genes annotated directly (1):
- Dcaf17 (DDB1 and CUL4 associated factor 17): ISO from CTD; ISO from OMIM; ISO from ClinVar PMID:16199547

Disease: Woodhouse-Sakati syndrome
A syndrome characterized by hypogonadism, alopecia, diabetes mellitus, intellectual deficit and extrapyramidal signs with choreoathetoid movements and dystonia that has material basis in homozygous or compound heterozygous mutation in the DCAF17 gene on chromosome 2q31.1.
Identifier: DOID:0112264
Synonyms: diabetes-hypogonadism-deafness-intellectual disability syndrome; diabetes-hypogonadism-hearing loss-intellectual disability syndrome; hypogonadism, alopecia, diabetes mellitus, mental retardation, and extrapyramidal syndrome; hypogonadism, alopecia, diabetes mellitus, mental retardation, deafness, and extrapyramidal syndrome; progressive extrapyramidal disorder with primary hypogonadism, mental retardation, alopecia; progressive extrapyramidal disorder with primary hypogonadism, mental retardation, and alopecia
Parent terms: is a autosomal recessive disease; is a intellectual disability; is a hypogonadism; is a syndrome; is a basal ganglia disease; is a Cardiac Arrhythmias; is a diabetes mellitus; is a alopecia
